# positive regulation of fever generation by positive regulation of prostaglandin secretion (GO:0071812)

Organism: Homo sapiens
Source: miEAA, GO Annotations indirect mature

microRNAs (20):
- hsa-miR-503-5p
- hsa-miR-548g-5p
- hsa-miR-548x-5p
- hsa-miR-19a-3p
- hsa-miR-548aw
- hsa-miR-3160-5p
- hsa-miR-1468-3p
- hsa-miR-576-3p
- hsa-miR-106b-5p
- hsa-miR-590-3p
- hsa-miR-552-5p
- hsa-miR-19b-3p
- hsa-miR-548aj-5p
- hsa-miR-4775
- hsa-miR-18a-5p
- hsa-miR-181b-5p
- hsa-miR-548f-5p
- hsa-miR-26b-5p
- hsa-miR-3150a-5p
- hsa-miR-3150b-5p
